Organism: Homo sapiens
Source: ChEA3 tissue library, retina
Content: genes co-expressed with the factor in samples of this tissue

Co-expressed genes (300):
RP11-77H9.1, GEMIN6, CYP3A43, UGT1A7, MIXL1, RP11-570L14.1, DYDC1, AC007347.1, ACSM3, CFAP97D1, MTND3P3, AKR1B10P2, TERB1, SPATA31A7, HNRNPA3P11, MTND5P7, RP11-548K12.2, RP11-1016B18.1, RP11-461G12.2, MTCYBP3, CIBAR1P2, NLRP12, RP11-15B24.5, BEND2, UBTFL11,
RP13-130D24.1, RPS2P45, MTCYBP11, AC019109.1, MTCO3P5, ANP32D, RAET1E, IGHVII-44-3, PTCHD1, MTND3P2, RP11-726G23.12, MTCO1P9, LILRB5, SLC5A1, KLF17, RP1-130L23.1, LDLRAD1, EXD1, SRRM1P3, SLC15A1, DEFB129, MYBPC2, TNFSF14, RP11-760D2.13, MTND2P24,
RP1-190J20.2, SLC36A3, CAGE1, ADAM2, NCF1, AC115115.4, POLR1G, LRRC25, AXDND1, FAM227B, OR10H3, ZNF90P3, ITPRID1, SPIB, AC093166.3, OR4K8P, PTPN7, MTND4P30, ADAM18, GRAP2, OR4C7P, ZNF345, SLC5A12, AC073657.1, GOLGA2P9,
NBPF6, SPATA31G1, A1CF, KRTAP21-4P, RP11-401E5.2, AKAP4, DMBT1L1, TCAM1P, HRH4, CASP5, OVCH1, OR6C64P, IGHVII-20-3, HSPD1P3, RP11-15J23.1, AC107081.1, SPIN2A, HSD3B1, AC090154.1, AC010967.1, CRIPTO3, TRIM72, GFRAL, MTND4P27, MS4A8,
RP11-1109M24.14, RP11-30P21.2, TTLL10, DDX3P3, LRRC69, XIRP2, RP11-353N4.5, CSTL1, FTLP6, FAM110D, UGT3A1, PRSS40A, MTCO1P22, CASP1P2, HNRNPA1P73, PNLIPP1, RP11-467J12.4, ANTXRL, MTND2P22, G6PC1, OR51H1, MTND1P11, OR4A2P, MTATP8P1, TRIM51FP,
TSGA13, TMEM52B, SCGB2B2, USP29, FOXI2, MTND4P33, ZNF440, MTND6P22, RP4-673D20.3, SLC36A2, RP1-223H12.5, B3GNT6, NME8, ACSM4, AC015922.5, KLK4, TPRG1, PATL2, SPATA31C1, RERGL, C8A, C8orf74, KIR2DS2, OR2M7, GAGE1,
CCDC63, IPCEF1, SSX1, POTEB3, TAS2R40, DRC7, CXorf51B, F9, CRTAM, FAM221B, AC140725.7, NPIPB11, CD200R1L, SCUBE2, SFT2D3, MTCO2P8, CTB-95D12.1, ICOS, CCR5, OR52A1, SPDYE22P, ACSM5, MTND2P15, UBE2L5, MTND3P25,
GTF2IP7, VENTXP4, MTCO2P9, BP-2189O9.2, RPL34P3, MTND3P9, INGX, KCNE1, RP11-177B4.1, OR10G3, MTCO2P17, IGHV3OR16-10, SLC2A9, LDHBP1, ADIPOQ, RP11-81A1.8, CYP4A26P, PLEKHG7, DNM1P34, AC007204.3, RP11-548K12.1, MTCO2P18, RP11-266L9.1, MTND4P26, HNRNPA3P2,
FPR2, SPACA7, CYP2A6, TRIM43CP, PON3, MTND1P35, RP11-189G24.2, SCB-64M4.1, GALNTL5, RP11-1113L8.6, MTND6P2, MTND6P10, OR7E115P, DNAJB7, PYHIN5P, MTND2P21, MTATP6P13, RPL21P135, LRRC37A11P, RP11-452D2.2, RGSL1, FAM9B, AKAP3, ARGFXP2, ZNF479,
RP11-226P1.1, CFHR3, RP11-208P4.1, ALG1L2, RP11-403F21.4, RP11-696N14.3, TRBV7-3, CTD-2613O8.1, HMGB3P11, CIROZ, RP11-12A20.6, DNAAF6, RP11-526D8.7, KRT126P, PDLIM1P3, IL2RB, IL22RA2, AC074019.2, RP3-521E19.3, CLEC4C, SLC9B1P3, RSL24D1P2, RFX6, RP11-114G11.3, GOLGA6A,
BNIP3P37, GLULP3, OR1J1, RP5-837O21.8, AGMO, EXOC3L2, ERN2, CXADRP3, HLA-DRB6, MTND5P19, TRBV14, TRPV6, RP11-463C8.5, HSPA8P13, C11orf40, EIF4A2P2, RP11-1217F2.19, AC110926.4, STOML1, SLC28A2, SPZ1, FCRL4, RP13-238N7.2, CLEC1B, BTBD7P1,
MDS2, VIL1, MTND3P7, TBC1D21, RP11-751L19.1, PIPSL, SHC1P2, LINC03042, RP11-344N17.15, LINC03041, TGM3, RP11-34P1.1, CTD-2126E3.5, MTND4LP2, SPINK8, OR4U1P, CHTF8P1, MTCO3P42, OR10Q2P, SNX29P2, MTCO2P1, AC004019.10, RP11-457M11.6, DPEP2, IQCJ

Transcription factor: ZIM3 (zinc finger imprinted 3)
